about DCM
Homo sapiens, Enrichr library Enrichr Users Contributed Lists 2020

Set type: gene lists contributed by users
Resource: https://maayanlab.cloud/Enrichr

Genes (180):
ACKR3 ACTA2 ACTC1 ACTG2 ADAMTS15 ADAMTS8 ADAMTS9 ADAMTSL4 ADORA1 AK1 AKR1B1 AKR1B10 AKR1B15 ALDH1A3 APOD AQP3 AQP4 ARHGEF4 BCAS1 BDKRB2 CA14 CABLES2 CACNA1G CADM3 CADPS2
CCL15 CCL23 CCL7 CD248 CD82 CDCA2 CDH17 CDKN3 CFAP45 CLEC4G CMC2 COL27A1 CREB3L1 CRISPLD2 CSRP3 CTRB1 CTRB2 CXCL14 DBN1 DDIT4L DGKB DHRS9 DLK1 E2F8 EDN2
ELANE ENO3 EPN3 ETNPPL F13A1 FAM110D FAM163A FAM167B FAM184A FAM222A FAM78B FGFR2 FOXG1 GABRB3 GADD45G GALNTL5 GATA5 GDA GFPT2 GJB2 GJD2 GPR4 GPT2 GRIA1 HMCN2
HOPX HOTAIRM1 HOXA2 HOXA3 HOXA5 HOXB3 HOXB4 HPGD HTR4 HUNK HVCN1 IGFBP6 IL2RA INHBA KCNA7 KCNJ5 KCNMB1 KCNN2 LMOD1 LRP8 LRRN3 LRRN4CL LYPD5 LYVE1 MEDAG
MFAP5 MSS51 MSX1 MYL2 MYL4 MYO5C MYOG NFXL1 NMUR1 NPPC NT5DC2 NTF4 NTRK1 P2RY2 PACSIN1 PAQR5 PDGFRL PIM1 PKP1 PNP PPIL1 PPM1E PPM1L PPP1CC PPP1R1A
PTGFR PTP4A3 PVR PYGM RAB15 RARRES1 RASL12 RBM38 RDH10 REPS2 RGMA RGR RGS6 RGS9BP RHAG RSPO4 RTN4RL1 S1PR3 SEC14L5 SELE SERPINA5 SERPINB6 SERPIND1 SERPINF2 SFRP5
SHOX2 SLC1A3 SLC25A26 SLC38A4 SLC6A5 SLCO4A1 SMTNL2 SNX22 SOD3 SPSB4 SSTR2 STAC2 STARD10 STC2 SYNM TESC TMCC2 TMEM176A TMEM176B TMT1B TPD52L1 TUBA3C TUBA3D TUBB2B UAP1
VASH2 VTN WFDC1 WNT10B ZNF385A
